Organism: Mus musculus
Source: Gene Ontology annotations (part 1 of 2)
Aspect: cellular component
Further genes annotated only to more specific terms: 21203
Evidence codes: IEA electronic annotation; ND no data

Genes annotated directly (1):
- Mir105 (microRNA 105): is active in, ND | located in, IEA

Genes annotated directly: is active in, ND (4888):
0610012D04Rik, 0610030E20Rik, 0610039H22Rik, 1010001B22Rik, 1110002E22Rik, 1110002O04Rik, 1110004F10Rik, 1110020A21Rik, 1110028F18Rik, 1110032F04Rik, 1110035H17Rik, 1110036E04Rik, 1110038F14Rik, 1110058D11Rik, 1110059E24Rik, 1110059G10Rik, 1110065P20Rik, 1190028D05Rik, 1200007C13Rik, 1500009L16Rik, 1500026H17Rik, 1500035N22Rik, 1600014C23Rik, 1600019K03Rik, 1600023N17Rik,
1600025M17Rik, 1600027J07Rik, 1600029I14Rik, 1700001D01Rik, 1700001G11Rik, 1700001G17Rik, 1700001J03Rik, 1700001K19Rik, 1700001K23Rik, 1700001N15Rik, 1700001O22Rik, 1700003D09Rik, 1700003E16Rik, 1700003E24Rik, 1700003F12Rik, 1700003H04Rik, 1700003I16Rik, 1700003L19Rik, 1700006A11Rik, 1700006F04Rik, 1700007F19Rik, 1700007J10Rik, 1700007M16Rik, 1700007P06Rik, 1700008B11Rik,
1700008C04Rik, 1700008J07Rik, 1700008N11Rik, 1700008O03Rik, 1700009C05Rik, 1700010B13Rik, 1700010D01Rik, 1700010I14Rik, 1700010K23Rik, 1700010K24Rik, 1700011C11Rik, 1700011D18Rik, 1700011L03Rik, 1700011L22Rik, 1700012A03Rik, 1700012B07Rik, 1700012D01Rik, 1700012D16Rik, 1700012E03Rik, 1700012H19Rik, 1700012I11Rik, 1700012J15Rik, 1700013D24Rik, 1700013G24Rik, 1700013N06Rik,
1700014B07Rik, 1700014F14Rik, 1700014L14Rik, 1700015C15Rik, 1700015C17Rik, 1700015I17Rik, 1700015O11Rik, 1700016B01Rik, 1700016F12Rik, 1700016H13Rik, 1700016J18Rik, 1700016L04Rik, 1700016P04Rik, 1700017I07Rik, 1700017J07Rik, 1700017L05Rik, 1700017M07Rik, 1700018A23Rik, 1700018B08Rik, 1700018B24Rik, 1700018F24Rik, 1700018L02Rik, 1700018P08Rik, 1700019A02Rik, 1700019F05Rik,
1700019G24Rik, 1700019P21Rik, 1700020A23Rik, 1700020D12Rik, 1700020D14Rik, 1700020L24Rik, 1700020M21Rik, 1700020N01Rik, 1700020N15Rik, 1700020N18Rik, 1700021F02Rik, 1700021G15Rik, 1700021J08Rik, 1700021L23Rik, 1700021N21Rik, 1700021P04Rik, 1700022H01Rik, 1700022H16Rik, 1700022N22Rik, 1700023C21Rik, 1700024B05Rik, 1700024B18Rik, 1700024G13Rik, 1700025B11Rik, 1700025C18Rik,
1700025D23Rik, 1700025F24Rik, 1700025G04Rik, 1700025H01Rik, 1700025J12Rik, 1700025K24Rik, 1700025N21Rik, 1700025N23Rik, 1700025O08Rik, 1700026J14Rik, 1700027A07Rik, 1700027F06Rik, 1700027F09Rik, 1700027H10Rik, 1700028M03Rik, 1700029E06Rik, 1700029F12Rik, 1700029H14Rik, 1700030A11Rik, 1700030C10Rik, 1700030C14Rik, 1700030E10Rik, 1700030K09Rik, 1700030L20Rik, 1700030O20Rik,
1700031A10Rik, 1700031F05Rik, 1700031L13Rik, 1700034B16Rik, 1700034E13Rik, 1700034J05Rik, 1700036G14Rik, 1700036O09Rik, 1700037C06Rik, 1700037C18Rik, 1700037F03Rik, 1700037F24Rik, 1700039E22Rik, 1700039M10Rik, 1700039M15Rik, 1700040D17Rik, 1700040F17Rik, 1700040L08Rik, 1700041A01Rik, 1700041C23Rik, 1700041I07Rik, 1700041M05Rik, 1700042D02Rik, 1700042O10Rik, 1700044C05Rik,
1700044K03Rik, 1700045H11Rik, 1700046C09Rik, 1700047E10Rik, 1700047F07Rik, 1700047L14Rik, 1700048F04Rik, 1700048M11Rik, 1700049E17Rik1, 1700049E22Rik, 1700049J03Rik, 1700051A21Rik, 1700052I22Rik, 1700052K11Rik, 1700054K02Rik, 1700054K19Rik, 1700054M17Rik, 1700055C04Rik, 1700056N10Rik, 1700058P15Rik, 1700060C16Rik, 1700060C20Rik, 1700060J05Rik, 1700060O08Rik, 1700061E17Rik,
1700061E18Rik, 1700061F12Rik, 1700061I17Rik, 1700061J23Rik, 1700061N14Rik, 1700063A18Rik, 1700063H04Rik, 1700063H06Rik, 1700063O14Rik, 1700064J06Rik, 1700064M15Rik, 1700065J11Rik, 1700065L07Rik, 1700065O20Rik, 1700066C05Rik, 1700066J03Rik, 1700066N21Rik, 1700066O22Rik, 1700067G17Rik, 1700067K01Rik, 1700067P10Rik, 1700069P05Rik, 1700071G01Rik, 1700072B07Rik, 1700072G22Rik,
1700072O05Rik, 1700074H08Rik, 1700080G11Rik, 1700081H04Rik, 1700083H02Rik, 1700084C06Rik, 1700084D21Rik, 1700084E18Rik, 1700084M14Rik, 1700085C21Rik, 1700086P04Rik, 1700088E04Rik, 1700091H14Rik, 1700092C02Rik, 1700092C10Rik, 1700092K14Rik, 1700093J21Rik, 1700094M24Rik, 1700095A13Rik, 1700095A21Rik, 1700095J03Rik, 1700095J12Rik, 1700095K22Rik, 1700096J18Rik, 1700096K18Rik,
1700096P03Rik, 1700097N02Rik, 1700101I11Rik, 1700101O22Rik, 1700102P08Rik, 1700104L18Rik, 1700105P06Rik, 1700108J01Rik, 1700108N06Rik, 1700108N11Rik, 1700109G15Rik, 1700109H08Rik, 1700109I08Rik, 1700109K24Rik, 1700111E14Rik, 1700111N16Rik, 1700112H15Rik, 1700112K13Rik, 1700112M02Rik, 1700113B09Rik, 1700113H08Rik, 1700119H24Rik, 1700120B22Rik, 1700120C18Rik, 1700120G11Rik,
1700121C08Rik, 1700121L03Rik, 1700121L16Rik, 1700121N20Rik, 1700122H20Rik, 1700122O11Rik, 1700123J17Rik, 1700123K08Rik, 1700123O21Rik, 1700124M09Rik, 1700125G02Rik, 1700125G22Rik, 1700126A01Rik, 1700126G02Rik, 1700126H18Rik, 1700128E19Rik, 1700129C05Rik, 1810007C17Rik, 1810007D17Rik, 1810008B01Rik, 1810009A15Rik, 1810010H24Rik, 1810012K08Rik, 1810012K16Rik, 1810013A23Rik,
1810018F18Rik, 1810030O07Rik, 1810044D09Rik, 1810049J17Rik, 1810062G17Rik, 1810063I02Rik, 1810065E05Rik, 2010001A14Rik, 2010001M07Rik, 2010003K11Rik, 2010009K17Rik, 2010013B24Rik, 2010015M23Rik, 2010103J01Rik, 2010106C02Rik, 2010106E10Rik, 2010109A12Rik, 2010110E17Rik, 2010110G14Rik, 2010320M18Rik, 2210008F06Rik, 2210011K15Rik, 2210016L21Rik, 2210017I01Rik, 2210039B01Rik,
2210404E10Rik, 2210408I21Rik, 2210409D07Rik, 2210411M09Rik, 2210414B05Rik, 2210416O15Rik, 2210417A02Rik, 2210420H20Rik, 2300009A05Rik, 2310002D06Rik, 2310003L06Rik, 2310003N18Rik, 2310005A03Rik, 2310005E17Rik, 2310009B15Rik, 2310011J03Rik, 2310015A10Rik, 2310015K22Rik, 2310016D03Rik, 2310016D23Rik, 2310020H05Rik, 2310026I22Rik, 2310026L22Rik, 2310030A07Rik, 2310031A07Rik,
2310033P09Rik, 2310043L19Rik, 2310043M15Rik, 2310043O21Rik, 2310044K18Rik, 2310068J16Rik, 2310074N15Rik, 2310079G19Rik, 2310081J21Rik, 2310081O03Rik, 2410002F23Rik, 2410003L11Rik, 2410004I01Rik, 2410006H16Rik, 2410012E07Rik, 2410021H03Rik, 2410022M11Rik, 2410080I02Rik, 2410124H12Rik, 2410137M14Rik, 2500004C02Rik, 2510002D24Rik, 2510003B16Rik, 2510009E07Rik, 2510017J16Rik,
2600006K01Rik, 2610020C07Rik, 2610020F03Rik, 2610027K06Rik, 2610028H24Rik, 2610035F20Rik, 2610042L04Rik, 2610204G07Rik, 2610303G11Rik, 2610306M01Rik, 2610318N02Rik, 2610507I01Rik, 2700012I20Rik, 2700068H02Rik, 2700070H01Rik, 2700089I24Rik, 2810002D19Rik, 2810013P06Rik, 2810025M15Rik, 2810049E08Rik, 2810402E24Rik, 2810404F17Rik, 2810404M03Rik, 2810405F15Rik, 2810405F17Rik,
2810414N06Rik, 2810425M01Rik, 2810432F15Rik, 2810454H06Rik, 2810455O05Rik, 2810459M11Rik, 2810471M01Rik, 2900005J15Rik, 2900026A02Rik, 2900041M22Rik, 2900042K21Rik, 2900045O20Rik, 2900057B20Rik, 2900072N19Rik, 2900092D14Rik, 2900093K20Rik, 3100003L05Rik, 3110004A20Rik, 3110009E18Rik, 3110009F21Rik, 3110015C05Rik, 3110021A11Rik, 3110040M04Rik, 3110083C13Rik, 3200001D21Rik,
3300002I08Rik, 3300002P13Rik, 4631405J19Rik, 4632404M16Rik, 4632411P08Rik, 4632428C04Rik, 4731419I09Rik, 4732416N19Rik, 4732419C18Rik, 4732463B04Rik, 4732490B19Rik, 4732491K20Rik, 4732496C06Rik, 4831407H17Rik, 4831440D22Rik, 4831440E17Rik, 4833403J16Rik, 4833407H14Rik, 4833413G10Rik, 4833415N18Rik, 4833417C18Rik, 4833419F23Rik, 4833420G17Rik, 4921504E06Rik, 4921507G05Rik,
4921508D12Rik, 4921509A06Rik, 4921509O07Rik, 4921511C10Rik, 4921511I17Rik, 4921513I08Rik, 4921515E04Rik, 4921517D22Rik, 4921518K17Rik, 4921521D15Rik, 4921522P10Rik, 4921523L03Rik, 4921524J17Rik, 4921524L21Rik, 4921525O09Rik, 4921529L05Rik, 4921531C22Rik, 4921531P14Rik, 4921536K21Rik, 4921539E11Rik, 4922502H24Rik, 4922502N22Rik, 4930401C15Rik, 4930401G09Rik, 4930401O10Rik,
4930401O12Rik, 4930402C01Rik, 4930402K13Rik, 4930403D09Rik, 4930403P22Rik, 4930404A05Rik, 4930404I05Rik, 4930404I20Rik, 4930405A10Rik, 4930405A21Rik, 4930405H06Rik, 4930405J17Rik, 4930405L22Rik, 4930406D18Rik, 4930407G08Rik, 4930407I10Rik, 4930407I19Rik, 4930408K08Rik, 4930412B13Rik, 4930412C18Rik, 4930412E21Rik, 4930412F09Rik, 4930412M03Rik, 4930413E15Rik, 4930413F20Rik,
4930413G21Rik, 4930413M19Rik, 4930414N06Rik, 4930417O22Rik, 4930419G24Rik, 4930422C21Rik, 4930422M22Rik, 4930425K10Rik, 4930425O10Rik, 4930428D20Rik, 4930428G15Rik, 4930428O21Rik, 4930429B21Rik, 4930429D17Rik, 4930429F11Rik, 4930429F24Rik, 4930430F21Rik, 4930430J02Rik, 4930431F10Rik, 4930431P03Rik, 4930432H08Rik, 4930432J09Rik, 4930432O09Rik, 4930433B08Rik, 4930433I11Rik,
4930433J02Rik, 4930433N12Rik, 4930434B07Rik, 4930434J06Rik, 4930434O05Rik, 4930437M23Rik, 4930438A08Rik, 4930438E09Rik, 4930439D14Rik, 4930441H08Rik, 4930441J16Rik, 4930442L01Rik, 4930443O20Rik, 4930444E06Rik, 4930444F02Rik, 4930444M15Rik, 4930444P10Rik, 4930445B16Rik, 4930445N08Rik, 4930447F04Rik, 4930447J18Rik, 4930447K03Rik, 4930448A20Rik, 4930448D08Rik, 4930448F12Rik,
4930448H16Rik, 4930448I06Rik, 4930448I18Rik, 4930449E18Rik, 4930452A19Rik, 4930452G13Rik, 4930452N14Rik, 4930453H23Rik, 4930453L07Rik, 4930453O03Rik, 4930455C13Rik, 4930455D15Rik, 4930455G09Rik, 4930455H04Rik, 4930455J16Rik, 4930456L15Rik, 4930458A03Rik, 4930458B22Rik, 4930458D05Rik, 4930459L07Rik, 4930461G14Rik, 4930465I24Rik, 4930465K10Rik, 4930466I24Rik, 4930467K11Rik,
4930469K13Rik, 4930470G03Rik, 4930470H14Rik, 4930470O06Rik, 4930471C04Rik, 4930471D02Rik, 4930471L23Rik, 4930473A02Rik, 4930473D10Rik, 4930473O22Rik, 4930474G06Rik, 4930474H20Rik, 4930474M22Rik, 4930474N05Rik, 4930474N09Rik, 4930477E14Rik, 4930477N07Rik, 4930478K11Rik, 4930478L05Rik, 4930479D17Rik, 4930479H17Rik, 4930480E11Rik, 4930480G23Rik, 4930480K15Rik, 4930480M12Rik,
4930481B07Rik, 4930482G09Rik, 4930483J18Rik, 4930483K19Rik, 4930483O08Rik, 4930484H19Rik, 4930486F22Rik, 4930486I03Rik, 4930487D11Rik, 4930487H11Rik, 4930488B22Rik, 4930488N15Rik, 4930500F10Rik, 4930500L23Rik, 4930502A04Rik, 4930502E09Rik, 4930503E14Rik, 4930503O07Rik, 4930504C09Rik, 4930504D19Rik, 4930505G20Rik, 4930505K13Rik, 4930505K14Rik, 4930505M18Rik, 4930505N22Rik,
4930505O20Rik, 4930506A18Rik, 4930506C21Rik, 4930507D10Rik, 4930509E16Rik, 4930509G22Rik, 4930509H03Rik, 4930509J09Rik, 4930509K18Rik, 4930510E17Rik, 4930511A08Rik, 4930511E03Rik, 4930511M18Rik, 4930511O05Rik, 4930512M02Rik, 4930512P04Rik, 4930515B02Rik, 4930515G01Rik, 4930515L03Rik, 4930515L19Rik, 4930517E11Rik, 4930517L18Rik, 4930517M08Rik, 4930518C09Rik, 4930518I17Rik,
4930518J20Rik, 4930518J21Rik, 4930518P08Rik, 4930519D14Rik, 4930519G04Rik, 4930519K11Rik, 4930520M14Rik, 4930520P13Rik, 4930521E06Rik, 4930521O17Rik, 4930522H14Rik, 4930522N08Rik, 4930522O17Rik, 4930523C07Rik, 4930523O13Rik, 4930524B15Rik, 4930524B17Rik, 4930524C18Rik, 4930524O05Rik, 4930525D18Rik, 4930525G20Rik, 4930526F13Rik, 4930526H09Rik, 4930526L06Rik, 4930527A07Rik,
4930527B05Rik, 4930527E20Rik, 4930527F14Rik, 4930527G23Rik, 4930527J03Rik, 4930528A17Rik, 4930528G23Rik, 4930528H21Rik, 4930528P14Rik, 4930529I22Rik, 4930529K09Rik, 4930529L06Rik, 4930533B01Rik, 4930533D04Rik, 4930533I22Rik, 4930533P14Rik, 4930534D22Rik, 4930535E02Rik, 4930535G08Rik, 4930535L15Rik, 4930535O05Rik, 4930537H20Rik, 4930539C22Rik, 4930539M17Rik, 4930539N22Rik,
4930540M03Rik, 4930540M05Rik, 4930542C12Rik, 4930542C21Rik, 4930542D17Rik, 4930544D05Rik, 4930545E07Rik, 4930545H06Rik, 4930545L08Rik, 4930545L23Rik, 4930547E08Rik, 4930547E14Rik, 4930547H16Rik, 4930548J01Rik, 4930548K13Rik, 4930549C15Rik, 4930549G23Rik, 4930551I15Rik, 4930551L18Rik, 4930551O13Rik, 4930552N02Rik, 4930552P12Rik, 4930553C11Rik, 4930553E22Rik, 4930553P18Rik,
4930554G24Rik, 4930554H23Rik, 4930554I06Rik, 4930555B11Rik, 4930555B12Rik, 4930555G21Rik, 4930555K05Rik, 4930555M17Rik, 4930555O08Rik, 4930556C24Rik, 4930556G01Rik, 4930556G22Rik, 4930556I23Rik, 4930556J02Rik, 4930556J24Rik, 4930556L07Rik, 4930556N13Rik, 4930557F10Rik, 4930557J02Rik, 4930557K07Rik, 4930558G05Rik, 4930558J18Rik, 4930558J22Rik, 4930558K02Rik, 4930559C10Rik,
4930562A09Rik, 4930562C15Rik, 4930562D21Rik, 4930562F17Rik, 4930563E18Rik, 4930563E22Rik, 4930563F08Rik, 4930563H07Rik, 4930563M20Rik, 4930565D16Rik, 4930565N06Rik, 4930567H17Rik, 4930567J20Rik, 4930567K12Rik, 4930568A13Rik, 4930570N18Rik, 4930571K23Rik, 4930571N24Rik, 4930571O06Rik, 4930572O13Rik, 4930573C15Rik, 4930573H18Rik, 4930573O16Rik, 4930577H14Rik, 4930577N17Rik,
4930578E11Rik, 4930578I06Rik, 4930578M01Rik, 4930578N18Rik, 4930579D09Rik, 4930579F01Rik, 4930579G18Rik, 4930579G24Rik, 4930579H20Rik, 4930579J19Rik, 4930579K19Rik, 4930579M01Rik, 4930579P08Rik, 4930580E04Rik, 4930581F22Rik, 4930583I09Rik, 4930583K01Rik, 4930583P06Rik, 4930586N03Rik, 4930587A21Rik, 4930588G17Rik, 4930588K23Rik, 4930589L23Rik, 4930589P08Rik, 4930590L14Rik,
4930590L20Rik, 4930591A17Rik, 4930591E09Rik, 4930592A05Rik, 4930592C13Rik, 4930592I03Rik, 4930594M17Rik, 4930595L18Rik, 4930596D02Rik, 4930596I21Rik, 4930597A21Rik, 4930597G03Rik, 4930597O21Rik, 4930598A11Rik, 4930598F16Rik, 4930599N23Rik, 4931402G19Rik, 4931403E22Rik, 4931403G20Rik, 4931403M11Rik, 4931406H21Rik, 4931413I07Rik, 4931414P19Rik, 4931419H13Rik, 4931420L22Rik,
4931429L15Rik, 4931429P17Rik, 4931430N09Rik, 4931431B13Rik, 4931431C16Rik, 4931440J10Rik, 4931440P22Rik, 4932413F04Rik, 4932414N04Rik, 4932422M17Rik, 4932430I15Rik, 4932441J04Rik, 4933400B14Rik, 4933401D09Rik, 4933402C05Rik, 4933402J15Rik, 4933404G15Rik, 4933404I11Rik, 4933404K08Rik, 4933405E24Rik, 4933405L10Rik, 4933406D12Rik, 4933406G16Rik, 4933406J09Rik, 4933406J10Rik,
4933407E24Rik, 4933407G14Rik, 4933407I08Rik, 4933407L21Rik, 4933408A14Rik, 4933408N05Rik, 4933409D19Rik, 4933409G03Rik, 4933411E06Rik, 4933411E08Rik, 4933411K16Rik, 4933412E24Rik, 4933412O06Rik, 4933413C19Rik, 4933414I15Rik, 4933416E03Rik, 4933416I08Rik, 4933416M06Rik, 4933416M07Rik, 4933416O17Rik, 4933417D19Rik, 4933417E11Rik, 4933421D24Rik, 4933421I07Rik, 4933421O10Rik,
4933422A05Rik, 4933424G05Rik, 4933424H11Rik, 4933424L21Rik, 4933425B07Rik, 4933425D22Rik, 4933426K07Rik, 4933427J07Rik, 4933428C19Rik, 4933428M09Rik, 4933429K18Rik, 4933429O19Rik, 4933430A20Rik, 4933430H16Rik, 4933430I17Rik, 4933430L12Rik, 4933430M04Rik, 4933430N04Rik, 4933431K23Rik, 4933431M02Rik, 4933432G23Rik, 4933432I03Rik, 4933433F19Rik, 4933433G08Rik, 4933433G19Rik,
4933433H22Rik, 4933433N18Rik, 4933435G04Rik, 4933436E23Rik, 4933436I01Rik, 4933438A12Rik, 4933439J24Rik, 4933439N14Rik, 4933440J02Rik, 5031410I06Rik, 5031415H12Rik, 5031425F14Rik, 5031426D15Rik, 5031439G07Rik, 5033403F01Rik, 5033417F24Rik, 5033426E14Rik, 5330411J11Rik, 5330411O13Rik, 5330413D20Rik, 5330426L24Rik, 5330429C05Rik, 5330438I03Rik, 5330439A09Rik, 5330439B14Rik,
5330439K02Rik, 5330439M10Rik, 5430400D12Rik, 5430401F13Rik, 5430402P08Rik, 5430425K12Rik, 5430427N15Rik, 5430428K19Rik, 5430431A17Rik, 5430434I15Rik, 5430435K18Rik, 5430437J10Rik, 5430440P10Rik, 5530400C23Rik, 5530601H04Rik, 5730403I07Rik, 5730405O15Rik, 5730408K05Rik, 5730409E04Rik, 5730419F03Rik, 5730420D15Rik, 5730435O14Rik, 5730437C11Rik, 5730460C07Rik, 5730488B01Rik,
5730522E02Rik, 5830416I19Rik, 5830468F06Rik, 5830487J09Rik, 5930403L14Rik, 6030440G07Rik, 6030442E23Rik, 6030442K20Rik, 6030458C11Rik, 6030466F02Rik, 6030471H07Rik, 6030498E09Rik, 6230400D17Rik, 6330403N20Rik, 6330410L21Rik, 6330411D24Rik, 6330415B21Rik, 6330420H09Rik, 6430411K18Rik, 6430503K07Rik, 6430548M08Rik, 6430571L13Rik, 6430590A07Rik, 6530402F18Rik, 6530411M01Rik,
6720427I07Rik, 6720483E21Rik, 6820408C15Rik, 6820426E19Rik, 7330404K18Rik, 7420700N18Rik, 7420701I03Rik, 7530416G11Rik, 8030423F21Rik, 8030442B05Rik, 8030443G20Rik, 8030455M16Rik, 8030474K03Rik, 8430419K02Rik, 8430422H06Rik, 8430423G03Rik, 8430430B14Rik, 8430431K14Rik, 8430432A02Rik, 8430436N08Rik, 8430437L04Rik, 9030204H09Rik, 9030404E10Rik, 9030616G12Rik, 9030624G23Rik,
9030625G05Rik, 9130008F23Rik, 9130015L21Rik, 9130209A04Rik, 9130401M01Rik, 9130410C08Rik, 9130604C24Rik, 9230009I02Rik, 9230105E05Rik, 9230111E07Rik, 9230112D13Rik, 9230114J08Rik, 9230116L04Rik, 9230116N13Rik, 9230117E06Rik, 9330020H09Rik, 9330102E08Rik, 9330118I20Rik, 9330121J05Rik, 9330133O14Rik, 9330136K24Rik, 9330154K18Rik, 9330159F19Rik, 9330160F10Rik, 9330162012Rik,
9330162B11Rik, 9330175M20Rik, 9330182O14Rik, 9330185C12Rik, 9330188P03Rik, 9330198I05Rik, 9330198N18Rik, 9430014N10Rik, 9430015G10Rik, 9430018G01Rik, 9430019J16Rik, 9430021M05Rik, 9430024E24Rik, 9430038I01Rik, 9430060I03Rik, 9430069I07Rik, 9430073C21Rik, 9430083A17Rik, 9430085M18Rik, 9430093N23Rik, 9430098F02Rik, 9530002B09Rik, 9530014B07Rik, 9530026F06Rik, 9530034A14Rik,
9530034E10Rik, 9530036M11Rik, 9530046B11Rik, 9530051G07Rik, 9530052C20Rik, 9530052E02Rik, 9530062K07Rik, 9530068E07Rik, 9530091C08Rik, 9530097N15Rik, 9630013K17Rik, 9630028I04Rik, 9830166K06Rik, 9930004E17Rik, 9930022D16Rik, 9930111H07Rik, A030001D20Rik, A030003K21Rik, A030005K14Rik, A030005L19Rik, A030014E15Rik, A130010J15Rik, A130014A01Rik, A130023I24Rik, A130030D18Rik,
A230028O05Rik, A230056J06Rik, A230056P14Rik, A230059L01Rik, A230065N10Rik, A230070E04Rik, A230083G16Rik, A230083N12Rik, A230108P19Rik, A2ml1, A330009N23Rik, A330032B11Rik, A330035P11Rik, A330041J22Rik, A330043C09Rik, A330048O09Rik, A330069E16Rik, A330069K06Rik, A330070K13Rik, A330074K22Rik, A330087D11Rik, A330094K24Rik, A430034D21Rik, A430035B10Rik, A430046D13Rik,
A430048G15Rik, A430073D23Rik, A430085M09Rik, A430090L17Rik, A430105J06Rik, A4gnt, A530006G24Rik, A530010F05Rik, A530041M06Rik, A530053M12Rik, A530076I17Rik, A530088E08Rik, A530095I07Rik, A630014C17Rik, A630023A22Rik, A630031M04Rik, A630035G10Rik, A630050E04Rik, A630066F11Rik, A630073D07Rik, A630075F10Rik, A630077J23Rik, A630091E08Rik, A630095N17Rik, A730006G06Rik,
A730017L22Rik, A730045E13Rik, A730065G17Rik, A730081D07Rik, A730085K08Rik, A730090N16Rik, A730098A19Rik, A830009L08Rik, A830018L16Rik, A830029E22Rik, A830031A19Rik, A830035O19Rik, A830052D11Rik, A830082N09Rik, A930001A20Rik, A930002C04Rik, A930003A15Rik, A930006I01Rik, A930006K02Rik, A930006L05Rik, A930007A09Rik, A930009A15Rik, A930011G23Rik, A930013F10Rik, A930014E10Rik,
A930015D03Rik, A930019D19Rik, A930023M06Rik, A930024E05Rik, A930024N18Rik, A930029G22Rik, A930041C12Rik, AA672651, Aadacl2, Aadacl2fm1, Aadacl2fm2, Aadacl3, Aadacl4, Aadacl4fm1, Aadacl4fm2, AAdacl4fm3, Aadacl4fm4, Aadacl4fm5, Aar2, Aard, Aasdh, AB010352, AB041806, AB124611, Abhd11os,
Abhd18, Abhd3, Abracl, Acbd7, Accs, Accsl, Acp7, Acss2os, Actmap, Acvr2b, Adam12, Adam18, Adam32, Adamdec1, Adap2os, Adat1, Adgrf2, Adissp, Adprm, AF357341, Ahdc1, AI115009, AI182371, AI413391, AI429214,
AI450353, AI467606, AI504432, AI593442, AI606473, AI661453, AI837181, AI849053, Aknaos, Alkal1, Alkal2, Allc, Amy2a1, Amz1, Amz2, Ankdd1a, Ankdd1b, Ankef1, Ankmy1, Ankmy2, Ankrd22, Ankrd24, Ankrd28, Ankrd29, Ankrd33b,
Ankrd34b, Ankrd34c, Ankrd35, Ankrd40, Ankrd44, Ankrd52, Ankrd55, Ankrd60, Ankrd63, Ankrd65, Ankrd66, Ankrd68, Ankrd69, Ankub1, Anxa11os, Apobec4, Apol6, Apol9b, Appbp2os, Arf4os, Arhgap15os, Arhgap27os1, Arhgap27os2, Arhgap27os3, Arhgef26,
Arhgef33, Arhgef37, Arhgef38, Ark2n, Arl10, Arl14epl, Arl4aos, Arl9, Armc2, Armcx4, Armcx5, Armh1, Armh2, Armh4, Arsi, Art4, Asap2, Asb13, Asb5, Asb7, Asnsd1, Aspdh, Asphd1, Aste1, Astx2,
Astx3, Astx5, Astx6, Atosa, Atxn7l1, Atxn7l1os1, Atxn7l1os2, Atxn7l2, AU015336, AU015791, AU021063, AU022252, AU022754, AU022793, AU040972, AV064505, AV099323, AV356131, Avpi1, AW112010, AW121686, AW209491, AW554918, AW822252, Axdnd1,
AY358078, AY702102, B020014A21Rik, B020018J22Rik, B020031H02Rik, B130011K05Rik, B130034C11Rik, B130046B21Rik, B230110G15Rik, B230112J18Rik, B230119M05Rik, B230206H07Rik, B230217C12Rik, B230217O12Rik, B230219D22Rik, B230303O12Rik, B230307C23Rik, B230312C02Rik, B230317F23Rik, B230319C09Rik, B230322F03Rik, B230344G16Rik, B230354K17Rik, B230364G03Rik, B230369F24Rik,
B230398E01Rik, B330016D10Rik, B3glct, B430119L08Rik, B430319G15Rik, B430319H21Rik, B630019K06Rik, B830012L14Rik, B830042I05Rik, B930059L03Rik, B930082K07Rik, B930095G15Rik, B9d1os, Bach2it1, BB014433, BB031773, BB218582, BB557941, Bbln, Bbof1, Bbs10, BC006965, BC016579, BC020402, BC023719,
BC025920, BC026762, BC028528, BC030343, BC030500, BC031361, BC035044, BC035947, BC037039, BC037704, BC039771, BC039966, BC042761, BC046251, BC048602, BC048671, BC048679, BC049715, BC049739, BC051019, BC051077, BC051537, BC055402, BC061195, BC065397,
Bcas1os1, Bcas1os2, Bcas3os2, Bean1, Bend2, Bend4, Bloc1s6os, Bloodlinc, Bltp2, Bltp3a, Bnip5, Bpifa3, Bpifa6, Bpifb5, Bpifb6, Bpifb9a, Bpifb9b, Brd10, Brd3os, Btbd17, Btbd19, Btf3l4, C030007H22Rik, C030013C21Rik, C030016D13Rik,
C030017D09Rik, C030023E24Rik, C030032O16Rik, C030037F17Rik, C130013H08Rik, C130036L24Rik, C130050O18Rik, C130060C02Rik, C130083M11Rik, C230021G24Rik, C230034O21Rik, C230066G23Rik, C330002G04Rik, C330004P14Rik, C330013E15Rik, C330018A13Rik, C330019F10Rik, C330022C24Rik, C330024C12Rik, C430039J16Rik, C430042M11Rik, C530005A16Rik, C530050E15Rik, C630028M04Rik, C630043F03Rik,
C730002L08Rik, C78197, C78283, C78859, C79798, C820005J03Rik, C920006O11Rik, Ca10, Caap1, Cables2, Cacfd1, Cage1, Caps2, Capsl, Capstert, Carns1, Ccdc102a, Ccdc107, Ccdc112, Ccdc121, Ccdc121rt1, Ccdc121rt2, Ccdc121rt3, Ccdc122, Ccdc127,
Ccdc138, Ccdc142, Ccdc148, Ccdc149, Ccdc150, Ccdc152, Ccdc154, Ccdc157, Ccdc158, Ccdc159, Ccdc160, Ccdc162, Ccdc163, Ccdc166, Ccdc167, Ccdc169, Ccdc17, Ccdc171, Ccdc175, Ccdc177, Ccdc179, Ccdc18, Ccdc182, Ccdc185, Ccdc188,
Ccdc190, Ccdc191, Ccdc192, Ccdc194, Ccdc196, Ccdc198, Ccdc200, Ccdc202, Ccdc27, Ccdc28a, Ccdc30, Ccdc32, Ccdc34, Ccdc42os, Ccdc54, Ccdc60, Ccdc71, Ccdc71l, Ccdc73, Ccdc74a, Ccdc7a, Ccdc7b, Ccdc83, Ccdc87, Ccdc9,
Ccdc92b, Ccdc9b, Ccer1, Ccer2, Ccm2l, Ccser1, Cd200l1, Cd55os, Cdcp1, Cdcp2, Cdhr18, Cdiptos, Cdpf1, Cdr2l, Cdrt4, Cdrt4os2, Ceacam11, Ceacam12, Ceacam13, Ceacam14, Ceacam15, Ceacam18, Ceacam19, Ceacam23, Ceacam3,
Ceacam5, Cebpzos, Cenpl, Cep112it, Cep112os1, Cep15, Cep170b, Cercam, Cerox1, Cfap107, Cfap119, Cfap141, Cfap20dc, Cfap210, Cfap300, Cfap44, Cfap73, Cfap74, Cfap77, Cfap91, Cfap97, Cfap97d1, Cfap97d2, Cgref1, Chct1,
Chlsn, Chn1os1, Chpf, Chst13, Chsy3, Cib3, Cib4, Cimip1, Cimip2b, Cimip3, Cimip4, Cimip5, Cimip6, Cimip7, Cinp, Ciroz, CK137956, Cldn34c6, Clec1a, Clec2l, Clec2m, Clhc1, Clmb, Clpsl2, Cnbd1,
Cnih1, Cnksr3, Cnpy4, Cntrobos, Colgalt2, Commd2, Commd3, Commd6, Copg2os2, Cphx1, Cpxcr1, Cracd, Cracdl, Cracr2b, Creld1, Crocc2, Crybg1, Crybg2, Crygn, Csmd1, Csmd2, Ct45a, Ct47, Ct55, Ctdsp2,
Ctrcos, Ctxn1, Ctxn2, Ctxn3, Cuedc1, Cutal, Cyb561d1, Cyb5d1, Cylc2, Cym, Cyp4f13, Cyp4f16, Cyp4f17, Cyp4f37, Cyp4x1os, Cypt12, Cypt2, Cypt3, Cytl1, Cyyr1, D030024E09Rik, D030028A08Rik, D030044L04Rik, D030047H15Rik, D030056L22Rik,
D130009I18Rik, D130051D11Rik, D14Ertd670e, D16Ertd472e, D16Ertd519e, D17Ertd648e, D330023K18Rik, D330037F02Rik, D330046F09Rik, D330050I16Rik, D3Ertd751e, D430018E03Rik, D430019H16Rik, D430020J02Rik, D430040D24Rik, D430041D05Rik, D4Ertd617e, D530014G21Rik, D530037P16Rik, D530049I02Rik, D5Ertd579e, D5Ertd605e, D630003M21Rik, D630010B17Rik, D630011A20Rik,
D630014O11Rik, D630023F18Rik, D630039A03Rik, D630041G03Rik, D730005E14Rik, D730045A05Rik, D730050B12Rik, D830024N08Rik, D830025C05Rik, D830030K20Rik, D830035M03Rik, D830044D21Rik, D930007P13Rik, D930015M05Rik, D930019O06Rik, D930020B18Rik, D930030I03Rik, Dalrd3, Dap, Dapl1, Dbhos, Dbx2, Dcaf12l1, Dcph1, Dcst2,
Ddi1, Ddit4l, Def8, Defb18, Defb42, Defb50, Defb51, Dema1, Dennd2b, Depdc7, Dexi, Dgcr6, Dhrs11, Dhrs13os, Dhx58os, Dip2c, Dipk1a, Dipk1b, Dipk1c, Dipk2b, Disp2, Dleu7, Dlx4os, Dlx6os2, Dmwd,
Dnaaf3, Dnaaf9, Dnah2os, Dnajc5b, Dnajc5g, Dnmt3aos, Dnmt3bos, Dock11, Dohh, Dph2, Dph5, Dph7, Drc12, Dreg1, Dsel, Dzank1, E030003E18Rik, E030011O05Rik, E030018B13Rik, E030025P04Rik, E030037K01Rik, E030044B06Rik, E130018N17Rik, E130018O15Rik, E130101E03Rik,
E130111B04Rik, E130112N10Rik, E130114P18Rik, E130116L18Rik, E130120K24Rik, E130215H24Rik, E230013L22Rik, E230025N22Rik, E330010L02Rik, E330016L19Rik, E330018M18Rik, E330020D12Rik, E330033B04Rik, E430016F16Rik, Ect2l, Eddm13, Eddm3b, Edrf1, Eeig1, Eeig2, Efcab10, Efcab12, Efcab14, Efcab15, Efcab3,
Efcab5, Efcab8, Efhb, Egfem1, Egfros, Ehbp1l1, Elmo3, Emc1, Emx2os, Entrep1, Entrep2, Entrep3, Eola1, Epcip, Ephx4, Eprn, Epsti1, Erfl, Erich1, Erich2, Erich2os, Erich3, Erich4, Erich5, Erich6,
Erich6b, Ermard, Ermardl1, Ermardl2, Erv3, Esm1, Etd, Etos1, Eva1b, F13b, F630042J09Rik, F630111L10Rik, F630206G17Rik, F730035M05Rik, F730035P03Rik, F730311O21Rik, Faddos, Fads2b, Fads3, Fads6, Faiml, Fam107b, Fam110a, Fam110d, Fam114a2,
Fam120aos, Fam124a, Fam131a, Fam131c, Fam133b, Fam135a, Fam135b, Fam13a, Fam13c, Fam149a, Fam162b, Fam163a, Fam163b, Fam167b, Fam168a, Fam169a, Fam169b, Fam171a2, Fam171b, Fam174a, Fam177a, Fam178b, Fam180a, Fam181b, Fam184b,
Fam186a, Fam187a, Fam187b, Fam199x, Fam204a, Fam216a, Fam216b, Fam217a, Fam219a, Fam219aos, Fam219b, Fam221a, Fam221b, Fam222a, Fam227a, Fam227b, Fam228a, Fam228b, Fam229a, Fam229b, Fam234b, Fam236d, Fam236e, Fam236f, Fam240a,
Fam240b, Fam243, Fam24a, Fam24b, Fam25a, Fam43a, Fam43b, Fam47c, Fam78a, Fam78b, Fam81a, Fam89a, Fam90a1a, Fam90a1b, Fancd2os, Far2os1, Far2os2, Fbrsl1, Fbxo16, Fbxo21, Fbxo24, Fbxo30, Fbxo33, Fbxo36, Fbxo41,
Fbxo42, Fbxo46, Fbxo47, Fbxw10, Fbxw13, Fbxw14, Fbxw16, Fbxw17, Fbxw18, Fbxw19, Fbxw20, Fbxw21, Fbxw22, Fbxw24, Fbxw25, Fbxw26, Fbxw27, Fbxw28, Fcsk, Fer1l4, Fgf2os, Fhad1, Fhad1os1, Fhad1os2, Fhip1a,
Fhip2a, Fhip2b, Fhitos, Filip1l, Fimp1, Firrm, Flvcr2, Flywch2, Fmo13, Fmo4, Fmo6, Fmo9, Fn3krp, Fnd3c2, Fndc10, Fndc3c1, Fndc7, Fndc9, Foxd2os, Foxl2os, Foxo6os, Fpgt, Fra10ac1, Frey1, Frg2f1,
Frmpd1os, Frmpd3, Fsd1l, G630025P09Rik, G630030J09Rik, G630055G22Rik, G630064G18Rik, G630093K05Rik, Gab3, Gal3st2c, Gal3st3, Galnt6os, Galp, Ganc, Garem1, Gata5os, Gbx2, Gcnt7, Gdap10, Gfod1, Gimap1os, Gimd1, Gldnos, Glod5, Glyatl3,
Gm10007, Gm10010, Gm10030, Gm10033, Gm10115, Gm10135, Gm10153, Gm10165, Gm10220, Gm10248, Gm10267, Gm10277, Gm10280, Gm10283, Gm10336, Gm10337, Gm10338, Gm10340, Gm10369, Gm10371, Gm10373, Gm10375, Gm10389, Gm10398, Gm10415

GO term: cellular_component
A location, relative to cellular compartments and structures, occupied by a macromolecular machine. There are three types of cellular components described in the gene ontology: (1) the cellular anatomical entity where a gene product carries out a molecular function (e.g., plasma membrane, cytoskeleton) or membrane-enclosed compartments (e.g., mitochondrion); (2) virion components, where viral proteins act, and (3) the stable macromolecular complexes of which gene product are parts (e.g., the clathrin complex).
Identifier: GO:0005575
Synonyms: cell or subcellular entity; cellular component
Child terms with annotated genes: protein-containing complex (7424); cellular anatomical structure (21936)
